GO term: NLS-dependent protein nuclear import complex
Species: Homo sapiens
Database: Gene Ontology annotations
Description: A dimer consisting of an alpha and a beta-subunit that imports proteins with an NLS into the nucleus through a nuclear pore.
Identifier: GO:0042564
Parent terms: is a nucleocytoplasmic transport complex
Aspect: cellular component
Evidence codes: IBA biological aspect of ancestor; IEA electronic annotation; IPI physical interaction; ISS sequence or structural similarity

Genes annotated directly (10):
- KPNA5 (karyopherin subunit alpha 5): part of, IBA
- KPNA6 (karyopherin subunit alpha 6): part of, IPI PMID:10523667; IBA
- KPNA7 (karyopherin subunit alpha 7): part of, IPI PMID:20701745; IBA; IEA
- KPNA2 (karyopherin subunit alpha 2): part of, IPI PMID:10353244; IBA; IEA
- KPNB1 (karyopherin subunit beta 1): part of, IPI PMID:10353244; IPI PMID:10523667; IPI PMID:18187419; IPI PMID:20701745; 1 more
- KPNA4 (karyopherin subunit alpha 4): part of, IPI PMID:20818336; IBA; IEA
- MYBBP1A (MYB binding protein 1a): part of, ISS; IEA
- KPNA1 (karyopherin subunit alpha 1): part of, IPI PMID:10523667; IBA
- SNUPN (snurportin 1): part of, IPI PMID:18187419
- KPNA3 (karyopherin subunit alpha 3): part of, IPI PMID:10523667; IBA; IEA
